Lichen Sclerosus et Atrophicus
Homo sapiens, Rat Genome Database disease ontology annotations

A chronic inflammatory mucocutaneous disease usually affecting the female genitalia (VULVAR LICHEN SCLEROSUS) and BALANITIS XEROTICA OBLITERANS in males. It is also called white spot disease and Csillag's disease.

Identifier: DOID:9001831
Synonyms: lichen scleroses; Lichen Sclerosis; Lichen Sclerosis et Atrophicus; lichen sclerosus
Parent terms: is a lichen disease
Evidence codes: IAGP association of genotype and phenotype; IEP expression pattern

Genes annotated directly (2):
- ELN (elastin): IEP PMID:11683283
- IL1RN (interleukin 1 receptor antagonist): severity, IAGP PMID:7927338
